# juvenile neuronal ceroid lipofuscinosis 6

Organism: Homo sapiens
Source: GenCC gene-disease validity submissions

Genes (1):
- CLN6 (CLN6 transmembrane ER protein): supportive (autosomal recessive, Orphanet) PMID:32412666 PMID:34684815

Identifier: MONDO:0979368
